cerebellar climbing fiber to Purkinje cell synapse
Bos taurus, Gene Ontology annotations

A synapse of a climbing fiber onto the dendrites of a Purkinje cell in cerebellum. The climbing fiber originates from the inferior olivary nucleus of the medulla oblongata.

Identifier: GO:0150053
Synonyms: cerebellar climbing fibre to Purkinje cell synapse
Parent terms: is a asymmetric, glutamatergic, excitatory synapse
Aspect: cellular component
Evidence codes: IEA electronic annotation

Genes annotated directly: is active in, IEA (6):
C1QL2, ADGRB3, GRN, TMEM240, PLXNC1, PLXNA4
